GO term: DNA-binding transcription factor binding
Species: Arabidopsis thaliana
Database: Gene Ontology annotations
Description: Binding to a DNA-binding transcription factor, a protein that interacts with a specific DNA sequence (sometimes referred to as a motif) within the regulatory region of a gene to modulate transcription.
Identifier: GO:0140297
Parent terms: is a transcription factor binding
Child terms with annotated genes: bHLH transcription factor binding (3); RNA polymerase II-specific DNA-binding transcription factor binding (2)
Aspect: molecular function
Evidence codes: IDA direct assay; IPI physical interaction

Genes annotated directly (4):
- AT5G52010 (C2H2-like zinc finger protein): enables, IDA PMID:40170352
- AT5G57150 (basic helix-loop-helix (bHLH) DNA-binding superfamily protein): enables, IDA PMID:40654630
- HSBP (heat shock factor binding protein): enables, IPI with HSFA7A, HSF1 PMID:35670129
- ZPR3 (binding protein): enables, IPI with PHB PMID:18408069; IPI with REV PMID:18408069

Further genes annotated to more specific terms (5):
- APK2A (protein kinase 2A)
- BBX28 (B-box type zinc finger family protein)
- HBI1 (basic helix-loop-helix (bHLH) DNA-binding superfamily protein)
- MYC3 (Basic helix-loop-helix (bHLH) DNA-binding family protein)
- MYC4 (Basic helix-loop-helix (bHLH) DNA-binding family protein)
